Relations of Homo sapiens GALE in MSigDB transcription factor motif sets, through Pathway Commons

GALE has its expression controlled by ETS2; MAZ; SP1; SPI1; TCF3; XBP1.